Gene set: PMC5752532-oncotarget-08-109436-s004.xlsx-Cancer Vs Normal-up-Cell Cycle
Species: Homo sapiens
Database: Enrichr library Rummagene signatures
Study: PMC5752532
Set type: gene sets mined from supplementary tables of open-access papers
Resource: https://rummagene.com/

Labelled up (38):
E2F3, TFDP2, PTTG3P, YWHAH, SMC3, MCM2, MCM3, CDK4, CCNE1, PCNA, CDC23, MCM6, CDC25C, ORC5, HDAC1, RBL1, CDC20, PTTG1, CDC7, EP300, MCM5, PTTG2, RAD21, SMAD2, CCNB2,
CDK2, CDC25A, CDC6, CDKN2C, MAD2L1, BUB3, CCNB1, E2F1, STAG1, CCNA2, HDAC2, ORC2, SMC1A
